Relations of Homo sapiens ZNF641 in curated interaction databases, through Pathway Commons

ZNF641 interacts with ADD2 (BioGRID) [PMID 33961781]; AHCYL2 (BioGRID) [PMID 33961781]; APP (BioGRID) [PMID 21244100]; CCT5 (IntAct) [PMID 32814053]; CHAMP1 (BioGRID) [PMID 33961781]; CSNK1G3 (BioGRID) [PMID 33961781]; DMWD (IntAct) [PMID 32814053]; DTX2 (BioGRID) [PMID 21516116]; ERO1B (BioGRID) [PMID 33961781]; GRN (IntAct) [PMID 32814053]; HSPB1 (IntAct) [PMID 32814053]; HTT (IntAct) [PMID 32814053]; KDM1A (IntAct/BioGRID) [PMID 23455924]; KIF1B (IntAct) [PMID 32814053]; KLHDC3 (BioGRID) [PMID 33961781]; LMO1 (IntAct/BioGRID) [PMID 32296183]; LMO2 (IntAct/BioGRID) [PMID 32296183]; LMO3 (IntAct/BioGRID) [PMID 32296183]; MICAL1 (BioGRID) [PMID 33961781]; NEFL (IntAct) [PMID 32814053]; POGZ (BioGRID) [PMID 33961781]; PPM1H (BioGRID) [PMID 33961781]; PRKACB (BioGRID) [PMID 33961781]; RBM12 (BioGRID) [PMID 33961781]; RNF11 (IntAct) [PMID 32814053].
ZNF641 interacts with ROCK2 (BioGRID) [PMID 33961781]; SCNM1 (IntAct/BioGRID) [PMID 32296183]; SPRED1 (IntAct) [PMID 32814053]; SQLE (IntAct/BioGRID) [PMID 21988832]; SRC (BioGRID) [PMID 33961781]; TFAP2A (IntAct) [PMID 24835590]; WFS1 (IntAct) [PMID 32814053].